Disease: focal segmental glomerulosclerosis 5
Species: Xenopus tropicalis
Database: Alliance of Genome Resources disease annotations
Description: A focal segmental glomerulosclerosis that has material basis in an autosomal dominant mutation of the INF2 gene on chromosome 14q32.33.
Identifier: DOID:0111130
Synonyms: FSGS5
Parent terms: is a autosomal dominant disease; is a focal segmental glomerulosclerosis
Evidence codes: IEA electronic annotation

Associated genes (1):
- inf2 (inverted formin, FH2 and WH2 domain containing): implicated via orthology, IEA based on INF2 (Hsa)
